# NADPH oxidase complex

Organism: Mus musculus
Source: Gene Ontology annotations
Aspect: cellular component
Evidence codes: IBA biological aspect of ancestor; IDA direct assay; IEA electronic annotation; IPI physical interaction; ISO sequence orthology; ISS sequence or structural similarity

A enzyme complex of which the core is a heterodimer composed of a light (alpha) and heavy (beta) chain, and requires the cytosolic regulatory subunits at least NCF1/p47-phox, NCF2/p67-phox, NCF4/p40-phox and the small GTPase RAC1 or RAC2 for activity. Functions in superoxide generation by the NADPH-dependent reduction of O2.

Genes annotated directly (12):
- Ncf1 (neutrophil cytosolic factor 1): part of, ISS; IBA; ISO; IEA
- Duox2 (dual oxidase 2): part of, IBA; ISO
- Ncf2 (neutrophil cytosolic factor 2): part of, IEA; IBA; ISO
- Nox1 (NADPH oxidase 1): part of, IBA; ISO; IEA
- Duox1 (dual oxidase 1): part of, IPI PMID:32929281; IBA; IEA; ISO
- Nox4 (NADPH oxidase 4): part of, IBA; ISO
- Nox3 (NADPH oxidase 3): part of, IDA PMID:17140397; IBA
- Duoxa1 (dual oxidase maturation factor 1): part of, IPI PMID:32929281; IEA; ISO
- Cybb (cytochrome b-245, beta polypeptide): part of, IDA PMID:24739962; IBA; ISO; IEA
- Ncf4 (neutrophil cytosolic factor 4): part of, IEA; IBA; ISO
- Cyba (cytochrome b-245, alpha polypeptide): colocalizes with, ISO | part of, IDA PMID:24739962; IBA; ISO; IEA
- Noxa1 (NADPH oxidase activator 1): part of, IBA; IEA; ISO

Genes annotated directly: part of, IEA; ISO (4):
- Duoxa2 (dual oxidase maturation factor 2)
- Rac2 (Rac family small GTPase 2)
- Noxo1 (NADPH oxidase organizer 1)
- Rac1 (Rac family small GTPase 1)

Identifier: GO:0043020
Parent terms: is a plasma membrane protein complex; is a oxidoreductase complex
